# KBTBD3

Organism: Homo sapiens
Source: miEAA, miRTarBase mature

microRNAs (18):
- hsa-miR-132-3p
- hsa-miR-181a-5p
- hsa-miR-185-5p
- hsa-miR-3150b-3p
- hsa-miR-4306
- hsa-miR-4644
- hsa-miR-4712-3p
- hsa-miR-4723-5p
- hsa-miR-4784
- hsa-miR-5698
- hsa-miR-6795-5p
- hsa-miR-6825-5p
- hsa-miR-6870-5p
- hsa-miR-6887-5p
- hsa-miR-7106-5p
- hsa-miR-7109-5p
- hsa-miR-7111-5p
- hsa-miR-765
